Organism: Mus musculus
Source: miEAA, GO Annotations indirect mature

microRNAs (3):
mmu-miR-15a-5p, mmu-miR-16-5p, mmu-miR-335-3p

microRNA set: immune response-regulating cell surface receptor signaling pathway (GO:0002768)
